# trans-Golgi network transport vesicle membrane

Organism: Rattus norvegicus
Source: Gene Ontology annotations
Aspect: cellular component
Evidence codes: IBA biological aspect of ancestor; IDA direct assay; IEA electronic annotation; ISO sequence orthology

The lipid bilayer surrounding a vesicle transporting substances between the trans-Golgi network and other parts of the cell.

Genes annotated directly (2):
- Nrgn (neurogranin): located in, IDA PMID:8891262
- Rassf9 (Ras association domain family member 9): is active in, IBA | located in, IDA PMID:9837933; IEA; ISO

Further genes annotated to more specific terms (18):
- AC105531.1
- Aftph (aftiphilin)
- Ap1b1 (adaptor related protein complex 1 subunit beta 1)
- Ap1g1 (adaptor related protein complex 1 subunit gamma 1)
- Ap1g2 (adaptor related protein complex 1 subunit gamma 2)
- Ap1m1 (adaptor related protein complex 1 subunit mu 1)
- Ap1m2 (adaptor related protein complex 1 subunit mu 2)
- Ap1s1 (adaptor related protein complex 1 subunit sigma 1)
- Ap1s2 (adaptor related protein complex 1 subunit sigma 2)
- Ap1s3 (adaptor related protein complex 1 subunit sigma 3)
- Ap2b1 (adaptor related protein complex 2 subunit beta 1)
- Ap4b1 (adaptor related protein complex 4 subunit beta 1)
- Clba1 (clathrin binding box of aftiphilin containing 1)
- Clta (clathrin, light chain A)
- Cltb (clathrin, light chain B)
- Cltc (clathrin heavy chain)
- Slc18a3 (solute carrier family 18 member A3)
- Synrg (synergin, gamma)

Identifier: GO:0012510
Synonyms: TGN transport vesicle membrane; trans-Golgi network constitutive secretory pathway transport vesicle membrane
Parent terms: is a transport vesicle membrane; is a Golgi-associated vesicle membrane; is a clathrin-coated vesicle membrane; part of trans-Golgi network transport vesicle
Child terms with annotated genes: clathrin coat of trans-Golgi network vesicle (17); cytoplasmic side of trans-Golgi network transport vesicle membrane (1)
